# tetrahydrofolate biosynthetic process

Organism: Schizosaccharomyces pombe
Source: Gene Ontology annotations
Aspect: biological process
Evidence codes: IBA biological aspect of ancestor; IEA electronic annotation

The chemical reactions and pathways resulting in the formation of tetrahydrofolate, 5,6,7,8-tetrahydrofolic acid, a folate derivative bearing additional hydrogens on the pterin group.

Genes annotated directly (5):
- abz1 (para-aminobenzoate synthase): involved in, IEA
- abz2 (4-amino-4-deoxychorismate lyase): involved in, IEA
- dfr1 (dihydrofolate reductase/ lysophospholipase fusion protein Dfr1): involved in, IEA; IBA
- fol1 (dihydropteroate synthase): involved in, IEA; IBA
- fol2 (GTP cyclohydrolase): involved in, IEA

Further genes annotated to more specific terms (8):
thf1, ade9, shm1, met9, met11, fau1, mtd1, shm2

Identifier: GO:0046654
Synonyms: tetrahydrofolate anabolism; tetrahydrofolate biosynthesis; tetrahydrofolate formation; tetrahydrofolate synthesis
Parent terms: is a folic acid-containing compound biosynthetic process; is a tetrahydrofolate metabolic process
Child terms with annotated genes: 10-formyltetrahydrofolate biosynthetic process (2); tetrahydrofolate interconversion (8)
